# increased protein localization to medial cortical node during interphase

Organism: Schizosaccharomyces pombe
Source: PomBase single-locus phenotype annotations

A cell phenotype in which the localization of a protein to the medial cortical nodes is increased during mitotic interphase.

Genes whose perturbation gives this phenotype (1):
- mid1 (anillin-related medial ring protein Mid1): mid1-delta-NLS* (amino_acid_mutation, Not assayed or wild type, microscopy) PMID:10930468

Identifier: FYPO:0008074
Parent terms: is a increased protein localization to medial cortical node
